hsa-miR-151a-3p
Homo sapiens, Harmonizome dataset MiRTarBase microRNA Targets

Link: http://mirtarbase.mbc.nctu.edu.tw/php/detail.php?mirtid=MIRT005722
Set type: microRNA
Association: target gene-microRNA associations from low-throughput or high-throughput microRNA targeting studies
Measurement: association by data aggregation

Genes (40):
FBXO5 UTP25 HNRNPUL1 SAP30BP SETD7 MLH3 CABIN1 RNF125 GLMN HADH MCL1 AZIN2 PUM1 GOLM2 ZBTB24 DENND4B AATF EIF3B EMB NTRK3 IKBKB RPUSD4 PSMF1 MED13 TCOF1
ACP1 PIM3 CECR2 MEGF9 ZNF763 USP36 CCNE1 NDE1 SPRYD7 MBTD1 SAE1 ZNF711 LIN28B KBTBD2 RNF4
